# immunodeficiency 15A

Organism: Mus musculus
Source: Alliance of Genome Resources disease annotations
Evidence codes: IEA electronic annotation; TAS traceable author statement

A combined T cell and B cell immunodeficiency characterized by immune dysregulation, combined T and B cell deficiency, inflammation, and epithelial defects that has material basis in heterozygous missense mutation in the IKBKB gene on chromosome 8p11.21.

Associated genes (1):
- Ikbkb (inhibitor of kappaB kinase beta): implicated via orthology, IEA based on IKBKB (Hsa) | implicated, TAS (Ikbkb<em1Macc>) PMID:30337470

Identifier: DOID:0111960
Synonyms: IMD15A
Parent terms: is a autosomal dominant disease; is a combined T cell and B cell immunodeficiency; is a IMMUNODEFICIENCY 15
